plasma cell CD21, palatine tonsil.copy
Homo sapiens, Human Reference Atlas ASCT+B tables

Located in: diffuse lymphoid tissue
Organ: palatine tonsil.copy

Protein markers (10):
CD27, CD44, CD79A, CR2, ENTPD1, PECAM1, Plasma Cell, Podoplanin, THY1, Vimentin
